Organism: Danio rerio
Source: FishEnrichr library GO Molecular Function 2018
Set type: genes annotated to a Gene Ontology molecular function

Genes (10):
- si:dkey-16p21
- mark3a (MAP/microtubule affinity-regulating kinase 3a)
- si:dkey-31m14
- si:ch211-255p10
- mark4a (MAP/microtubule affinity-regulating kinase 4a)
- mark3b (MAP/microtubule affinity-regulating kinase 3b)
- brsk2b (BR serine/threonine kinase 2b)
- brsk2a (BR serine/threonine kinase 2a)
- mark2a (MAP/microtubule affinity-regulating kinase 2a)
- mark2b (MAP/microtubule affinity-regulating kinase 2b)

Gene set: tau-protein kinase activity (GO:0050321)
